Organism: Rattus norvegicus
Source: Rat Genome Database disease ontology annotations
Evidence codes: ISO sequence orthology

Genes annotated directly (1):
- Washc5 (WASH complex subunit 5): ISO from OMIM; ISO from ClinVar PMID:24065355

Disease: Ritscher-Schinzel syndrome 1
A Ritscher-Schinzel syndrome that has material basis in homozygous mutation in the KIAA0196 gene on chromosome 8q24.
Identifier: DOID:0060571
Synonyms: RTSC1
Parent terms: is a autosomal recessive disease; is a Ritscher-Schinzel syndrome
